GO term: male pronucleus assembly
Species: Mus musculus
Database: Gene Ontology annotations
Description: The conversion at fertilization of the inactive sperm nucleus into a male pronucleus with its chromosomes processed for the first zygotic division.
Identifier: GO:0035039
Parent terms: is a nucleus organization; is a organelle assembly; part of single fertilization
Aspect: biological process
Evidence codes: ISS sequence or structural similarity

Genes annotated directly (1):
- Wbp2nl (WBP2 N-terminal like): involved in, ISS PMID:17289678
